Organism: Mus musculus
Source: Alliance of Genome Resources disease annotations
Evidence codes: IEA electronic annotation; TAS traceable author statement

Associated genes (1):
- Cplane1 (ciliogenesis and planar polarity effector 1): implicated, TAS (Cplane1<b2b012Clo>) PMID:25877302 | implicated via orthology, IEA based on CPLANE1 (Hsa)

Disease: Joubert Syndrome 17
A Joubert syndrome characterized by episodic hyperpnea, abnormal eye movements, ataxia, and global psychomotor retardation that has material basis in compound heterozygous mutation in the C5ORF42 gene on chromosome 5p13.
Identifier: DOID:0110986
Synonyms: JBTS17
Parent terms: is a Joubert syndrome
